Gene list: CXCL1
Species: Homo sapiens
Database: Harmonizome dataset DGIdb Drug Targets 2026
Description: chemokine (C-X-C motif) ligand 1 (melanoma growth stimulating activity, alpha). This antimicrobial gene encodes a member of the CXC subfamily of chemokines. The encoded protein is a secreted growth factor that signals through the G-protein coupled receptor, CXC receptor 2. This protein plays a role in inflammation and as a chemoattractant for neutrophils. Aberrant expression of this protein is associated with the growth and progression of certain tumors. A naturally occurring processed form of this protein has increased chemotactic activity. Alternate splicing results in coding and non-coding variants of this gene. A pseudogene of this gene is found on chromosome 4. [provided by RefSeq, Sep 2014] (NCBI Entrez Gene Database, 2919)
Link: https://dgidb.org/results?searchType=drug&searchTerms=CXCL1
Set type: drug
Association: protein-drug associations by data aggregation and curation
Measurement: association by data aggregation

Genes (1):
- CXCR2 (C-X-C motif chemokine receptor 2)
